# steroid metabolic process

Organism: Homo sapiens
Source: Harmonizome dataset GO Biological Process Annotations 2025
Set type: biological process
Association: gene-biological process associations from curated gene annotations
Measurement: association by literature curation

The chemical reactions and pathways involving steroids, compounds with a 1,2,cyclopentanoperhydrophenanthrene nucleus. (Gene Ontology, GO_0008202)

Genes (107):
- ABCB11 (ATP binding cassette subfamily B member 11)
- ACAA1 (acetyl-CoA acyltransferase 1)
- AKR1C1 (aldo-keto reductase family 1 member C1)
- AKR1C2 (aldo-keto reductase family 1 member C2)
- AKR1C3 (aldo-keto reductase family 1 member C3)
- AKR1C4 (aldo-keto reductase family 1 member C4)
- AKR1D1 (aldo-keto reductase family 1 member D1)
- AMACR (alpha-methylacyl-CoA racemase)
- ARV1 (ARV1 fatty acid homeostasis modulator)
- BAAT (bile acid-CoA:amino acid N-acyltransferase)
- BDH1 (3-hydroxybutyrate dehydrogenase 1)
- CBR1 (carbonyl reductase 1)
- CD163L1 (CD163 molecule like 1)
- CHST10 (carbohydrate sulfotransferase 10)
- CYP11A1 (cytochrome P450 family 11 subfamily A member 1)
- CYP11B1 (cytochrome P450 family 11 subfamily B member 1)
- CYP11B2 (cytochrome P450 family 11 subfamily B member 2)
- CYP17A1 (cytochrome P450 family 17 subfamily A member 1)
- CYP19A1 (cytochrome P450 family 19 subfamily A member 1)
- CYP1A1 (cytochrome P450 family 1 subfamily A member 1)
- CYP1A2 (cytochrome P450 family 1 subfamily A member 2)
- CYP1B1 (cytochrome P450 family 1 subfamily B member 1)
- CYP21A2 (cytochrome P450 family 21 subfamily A member 2)
- CYP24A1 (cytochrome P450 family 24 subfamily A member 1)
- CYP27A1 (cytochrome P450 family 27 subfamily A member 1)
- CYP27B1 (cytochrome P450 family 27 subfamily B member 1)
- CYP2A6 (cytochrome P450 family 2 subfamily A member 6)
- CYP2B6 (cytochrome P450 family 2 subfamily B member 6)
- CYP2C19 (cytochrome P450 family 2 subfamily C member 19)
- CYP2C8 (cytochrome P450 family 2 subfamily C member 8)
- CYP2C9 (cytochrome P450 family 2 subfamily C member 9)
- CYP2E1 (cytochrome P450 family 2 subfamily E member 1)
- CYP2R1 (cytochrome P450 family 2 subfamily R member 1)
- CYP39A1 (cytochrome P450 family 39 subfamily A member 1)
- CYP3A4 (cytochrome P450 family 3 subfamily A member 4)
- CYP3A43 (cytochrome P450 family 3 subfamily A member 43)
- CYP3A5 (cytochrome P450 family 3 subfamily A member 5)
- CYP3A7-CYP3A51P (CYP3A7-CYP3A51P readthrough)
- CYP46A1 (cytochrome P450 family 46 subfamily A member 1)
- CYP4V2 (cytochrome P450 family 4 subfamily V member 2)
- CYP51A1 (cytochrome P450 family 51 subfamily A member 1)
- CYP7A1 (cytochrome P450 family 7 subfamily A member 1)
- CYP7B1 (cytochrome P450 family 7 subfamily B member 1)
- CYP8B1 (cytochrome P450 family 8 subfamily B member 1)
- DHCR24 (24-dehydrocholesterol reductase)
- DHRS11 (dehydrogenase/reductase 11)
- DHRS2 (dehydrogenase/reductase 2)
- DHRS4 (dehydrogenase/reductase 4)
- DHRS9 (dehydrogenase/reductase 9)
- FDFT1 (farnesyl-diphosphate farnesyltransferase 1)
- FDXR (ferredoxin reductase)
- GBA2 (glucosylceramidase beta 2)
- GC (GC vitamin D binding protein)
- HSD11B1 (hydroxysteroid 11-beta dehydrogenase 1)
- HSD11B2 (hydroxysteroid 11-beta dehydrogenase 2)
- HSD17B1 (hydroxysteroid 17-beta dehydrogenase 1)
- HSD17B10 (hydroxysteroid 17-beta dehydrogenase 10)
- HSD17B14 (hydroxysteroid 17-beta dehydrogenase 14)
- HSD17B2 (hydroxysteroid 17-beta dehydrogenase 2)
- HSD17B3 (hydroxysteroid 17-beta dehydrogenase 3)
- HSD17B4 (hydroxysteroid 17-beta dehydrogenase 4)
- HSD17B6 (hydroxysteroid 17-beta dehydrogenase 6)
- HSD17B7 (hydroxysteroid 17-beta dehydrogenase 7)
- HSD3B1 (hydroxy-delta-5-steroid dehydrogenase, 3 beta- and steroid delta-isomerase 1)
- HSD3B2 (hydroxy-delta-5-steroid dehydrogenase, 3 beta- and steroid delta-isomerase 2)
- LGMN (legumain)
- LMBR1 (limb development membrane protein 1)
- LOC107987479 (cytochrome P450 2D6)
- LRP2 (LDL receptor related protein 2)
- MSMO1 (methylsterol monooxygenase 1)
- NPC1 (NPC intracellular cholesterol transporter 1)
- NR1I2 (nuclear receptor subfamily 1 group I member 2)
- NR5A2 (nuclear receptor subfamily 5 group A member 2)
- PIAS4 (protein inhibitor of activated STAT 4)
- PRLR (prolactin receptor)
- RDH16 (retinol dehydrogenase 16)
- RDH5 (retinol dehydrogenase 5)
- RDH8 (retinol dehydrogenase 8)
- SCGB1D1 (secretoglobin family 1D member 1)
- SDR9C7 (short chain dehydrogenase/reductase family 9C member 7)
- SHH (sonic hedgehog signaling molecule)
- SLC22A24 (solute carrier family 22 member 24)
- SLC27A2 (solute carrier family 27 member 2)
- SLC27A5 (solute carrier family 27 member 5)
- SRD5A1 (steroid 5 alpha-reductase 1)
- SRD5A2 (steroid 5 alpha-reductase 2)
- STARD3 (StAR related lipid transfer domain containing 3)
- STS (steroid sulfatase)
- SULT1A1 (sulfotransferase family 1A member 1)
- SULT1E1 (sulfotransferase family 1E member 1)
- SULT2A1 (sulfotransferase family 2A member 1)
- SULT2B1 (sulfotransferase family 2B member 1)
- SYCP2 (synaptonemal complex protein 2)
- TSPO (translocator protein)
- UGT1A1 (UDP glucuronosyltransferase family 1 member A1)
- UGT1A3 (UDP glucuronosyltransferase family 1 member A3)
- UGT1A7 (UDP glucuronosyltransferase family 1 member A7)
- UGT1A8 (UDP glucuronosyltransferase family 1 member A8)
- UGT2A1 (UDP glucuronosyltransferase family 2 member A1 complex locus)
- UGT2A2 (UDP glucuronosyltransferase family 2 member A2)
- UGT2B10 (UDP glucuronosyltransferase family 2 member B10)
- UGT2B11 (UDP glucuronosyltransferase family 2 member B11)
- UGT2B15 (UDP glucuronosyltransferase family 2 member B15)
- UGT2B17 (UDP glucuronosyltransferase family 2 member B17)
- UGT2B28 (UDP glucuronosyltransferase family 2 member B28)
- UGT2B4 (UDP glucuronosyltransferase family 2 member B4)
- UGT2B7 (UDP glucuronosyltransferase family 2 member B7)

Link: http://amigo.geneontology.org/amigo/term/GO:0008202
